Organism: Homo sapiens
Source: Enrichr library Rare Diseases AutoRIF Gene Lists
Set type: genes associated with a disease
Resource: https://amp.pharm.mssm.edu/geneshot/

Genes (164):
AASS, ABO, ABR, ACP5, ACR, ADAR, ADM, ADO, AFP, ALK, AMT, ANG, APP, ARC, ARPIN, ART1, ASL, ATM, AUH, BAD, BCL2, BCR, BID, BOLL, BORA,
BRAF, C2, C3, C5, C7, CAD, CASP3, CAST, CCL18, CCL2, CCR7, CD14, CD163, CD19, CD2, CD34, CD4, CD5, CD58, CD68, CD69, CD83, CD86, CEACAM5, CHAD,
CHIA, COIL, CPM, CRP, CXCL12, DAO, DAP, DHPS, E2F1, EFS, ELL, ERAS, F2, FAP, FAS, FAU, FBN1, FES, FRY, G6PD, GAL, GALE, GAPDH, GCG, GDA,
GEM, GFAP, GK, GLA, HDX, HLA-A, HLA-B, HLA-DQB1, HLA-DRB1, HLA-G, HP, ICAM1, IDE, IDH1, IK, IL10, IL12A, IL13, IL16, IL2, IL6, IL9, INHA, IRF3, ITCH,
KIT, KLHL27, KY, LAT, LEPR, LIF, LPA, MAL, MALL, MAPDA, MARCO, MARS1, MED1, MIB1, MOK, MSC, MSN, MYC, NODAL, NOS2, OAT, OLAH, OLIG2, OSCAR, PAM,
PDF, PGF, PIP, PKD2, PKHD1, POLE, POMC, POR, PRH1, PRKN, RAN, REN, RERE, RIOX2, RPP14, SACS, SELL, SHBG, SKI, SMS, SPP1, SPP2, SRI, STAB1, STAR,
STAT1, STATH, STRADA, STRAP, TARS1, TLR2, TNF, TNFRSF11B, TNFSF11, TNN, TOP2A, UNG, URAD, WNT1

Set: Actinomycosis
